Organism: Homo sapiens
Source: Harmonizome dataset Reactome Pathways 2024
Set type: pathway
Association: protein-pathway associations from curated pathways
Measurement: association by literature curation

Genes (44):
CCL19, CCL2, CCL20, CCL22, CCL3, CCL3L1, CCL4, CCL5, CCR1, CCR2, CCR5, CD80, CD86, CSF1, CSF3, CXCL1, CXCL10, CXCL2, CXCL8, FCER2, FPR1, ICAM1, IL10, IL10RA, IL10RB,
IL12A, IL12B, IL18, IL1A, IL1B, IL1R1, IL1R2, IL1RN, IL6, JAK1, LIF, PTAFR, PTGS2, STAT3, TIMP1, TNF, TNFRSF1A, TNFRSF1B, TYK2

Gene list: Interleukin-10 signaling
Link: https://reactome.org/PathwayBrowser/#/R-HSA-6783783
